UUA codon-amino acid adaptor activity
Candida albicans SC5314, Gene Ontology annotations

A triplet codon-amino acid adaptor activity that recognizes a UUA codon.

Identifier: GO:0033403
Synonyms: TTA codon-amino acid adaptor activity
Parent terms: is a triplet codon-amino acid adaptor activity
Aspect: molecular function
Evidence codes: ISM sequence model; ISS sequence or structural similarity

Genes annotated directly (7):
- tL(UAA)7mt: enables, ISM PMID:9023104; ISS PMID:15449175
- tL(UAA)3 (tRNA-Leu): enables, ISM PMID:9023104
- tL(UAA)1 (tRNA-Leu): enables, ISM PMID:9023104
- tL(UAA)5 (tRNA-Leu): enables, ISM PMID:9023104
- tL(UAA)6mt: enables, ISM PMID:9023104; ISS PMID:15449175
- tL(UAA)4 (tRNA-Leu): enables, ISM PMID:9023104
- tL(UAA)2 (tRNA-Leu): enables, ISM PMID:9023104
